GO term: cellular response to sulfur starvation
Species: Arabidopsis thaliana
Database: Gene Ontology annotations
Description: Any process that results in a change in state or activity of a cell (in terms of movement, secretion, enzyme production, gene expression, etc.) as a result of deprivation of sulfur.
Identifier: GO:0010438
Parent terms: is a cellular response to starvation
Aspect: biological process
Evidence codes: IBA biological aspect of ancestor; IEP expression pattern; TAS traceable author statement

Genes annotated directly (8):
- AT1G04770 (Tetratricopeptide repeat (TPR)-like superfamily protein): involved in, IEP PMID:15842617; IEP PMID:17114350; IBA
- AT5G22794 (uncharacterized protein): involved in, IBA
- ATSDI1 (Tetratricopeptide repeat (TPR)-like superfamily protein): acts upstream of or within, IEP PMID:19154231 | involved in, IEP PMID:15842617; IBA
- LSU1 (response to low sulfur 1): involved in, IEP PMID:15842617; IEP PMID:25628631
- LSU2 (response to low sulfur 2): involved in, IEP PMID:15842617; IEP PMID:25628631
- MYB28 (myb domain protein 28): acts upstream of or within, TAS PMID:17420480
- MYB29 (myb domain protein 29): acts upstream of or within, TAS PMID:17420480
- MYB34 (myb domain protein 34): acts upstream of or within, TAS PMID:17420480
